SCMH1 (Scm polycomb group protein homolog 1)
Homo sapiens, ChEA3 tissue library, other lower GI

Content: genes co-expressed with the factor in samples of this tissue

Co-expressed genes (300):
SMARCD1, CTDSP2, SNX33, SRCAP, PRPF8, MAML1, ZNF592, LARP1, ADD1, NCOA5, DDB1, SF3A1, LDB1, PRRC2B, HDLBP, SNRNP200, GCN1, KDM5C, OR13E1P, KMT2D, NCOA6, MAP4, GBF1, QRICH1, PTPRS,
PI4KA, DIDO1, GANAB, CHTF8, NDST1, PRRC2A, TCAF1P1, AMBRA1, SEC24C, DAB2IP, MEGF8, ASXL1, ABL1, CASC3, ATXN2L, SUPT6H, ZC3H7B, H6PD, FYCO1, ARID1A, EP300, DAG1, ZBTB40, TRRAP, ARHGAP35,
NONO, SIK3, MAST2, SPTAN1, DDX23, CMTR1, KDM3B, RUSF1, ZNF384, POM121, COPA, AGRN, RAF1, ACLY, HNRNPUL2-BSCL2, SMCR8, MADD, ARHGEF11, MTOR, ZMIZ1, ADGRA2, NCSTN, DVL3, UBAP2L, MLLT1,
ADAR, TM9SF4, BLTP2, SENP3, EP400, ANKRD52, DCAF8, TRPC4AP, CNOT12, RBM15B, CCAR2, KDM2A, USP22, BCL9L, CPSF7, PCNX3, GNB1, GSE1, HMGXB3, RP11-350J20.9, ZBTB4, BRPF3, SETD1B, WWP2, EIF3L,
CALCOCO1, RAI1, TTYH3, SMG7, PTGFRN, ATP8B2, EXOC7, RAPGEF1, PNMA1, UBR4, USP19, SKI, DOCK1, EIF4G1, EEF2, HCFC1, MTCL2, EIF2AK1, PLCG1, SMG6, MAU2, LAMB2, RTL6, RPL23AP42, STAT5B,
HUWE1, WDR6, UBA1, ELF4, SEC16A, FAM168A, CDK9, TSPOAP1, DCAF7, SCAP, CHD3, FKBP9, IP6K1, SMG5, ARHGEF17, MBTPS1, PEX19, TRIO, RP11-958N24.1, UBE4B, TNS1, TATDN2, PHF2, CACNA1C, SDC3,
ABCA2, CUL7, SRPRA, MINK1, CAMSAP1, COL5A1, HNRNPL, RAB5B, COPG1, PABPC1, MFN2, ERGIC1, CREBBP, ACIN1, DNAJC11, SIN3A, ESYT1, ACTG1, NYNRIN, MLXIP, TNRC18, FLII, MYH10, MEF2D, EPB41L1,
NEO1, KCTD2, POLR1A, DLST, ARHGEF7, LASP1, COL6A1, EMILIN1, CRKL, STK40, DHX38, SPARC, RNF44, CTNNA1, SLC39A7, SRF, ZDHHC3, TEAD3, GAB2, RXRB, UBE3C, RGP1, QARS, NOMO1, UBC,
PDZRN3, ISY1-RAB43, KHSRP, SBF1, TNS3, UBE2Z, RAVER1, UBE2Q1, MPRIP, GPR107, OBSCN, WDR1, MTSS2, KIRREL1, ZNF687, PYGO2, VCL, DCHS1, CAD, LRP1, SH3PXD2A, HDGF, TTC28, PBX2, TTLL11,
GNA12, DENND5A, STK35, TRANK1, ANKFY1, TRAPPC10, ARHGAP17, ARHGEF40, SF3B3, PPP2R5D, PBXIP1, AMOTL2, IGF2R, TBC1D2B, IST1, POLR2A, COL4A2, NXNL1, SLC35B2, ELMO2, THRA, ZNRF2P1, MCM3AP, RIPK1, NUP98,
TBC1D3P5, RPA1, MACROH2A1, NECTIN1, DIP2C, STAU1, PTTG1IP, PIEZO1, UBN1, CAVIN1, PIK3R2, ASB1, COL16A1, TSSK5P, ZXDC, PKD1, RP11-45M22.4, PTPRM, FGFR1, EXT2, ANKS6, GLG1, EPHB4, ZNF609, INPP5E,
TEX261, MEIS3P2, DCAF5, LZTS2, MORC2, CRTC3, BSDC1, MFAP4, TENT4A, EIF4EBP1P1, ZNF646, ILRUN, CRTAP, TLN1, AL109923.1, MVB12B, DNAH1, ZDHHC5, PHC1P1, TRIM8, APH1A, XPO7, KANSL3, CDC42BPB, RUSC2
